retinitis pigmentosa 68
Danio rerio, Alliance of Genome Resources disease annotations

A retinitis pigmentosa that has material basis in mutation in the SLC7A14 gene on chromosome 3q26.

Identifier: DOID:0110374
Synonyms: RP68; SLC7A14-RELATED CONDITION
Parent terms: is a autosomal recessive disease; is a retinitis pigmentosa
Evidence codes: IEA electronic annotation

Associated genes (2):
- slc7a14b (solute carrier family 7 member 14b): implicated via orthology, IEA based on SLC7A14 (Hsa)
- slc7a14a (solute carrier family 7 member 14a): implicated via orthology, IEA based on SLC7A14 (Hsa)
